microRNA set: NONMMUG041928
Species: Mus musculus
Database: miEAA, NPInter precursor

microRNAs (1):
mmu-mir-125a
